casp4
Homo sapiens, Harmonizome dataset GeneRIF Biological Term Annotations

caspase 4, apoptosis-related cysteine peptidase. This gene encodes a protein that is a member of the cysteine-aspartic acid protease (caspase) family. Sequential activation of caspases plays a central role in the execution-phase of cell apoptosis. Caspases exist as inactive proenzymes composed of a prodomain and a large and small protease subunit. Activation of caspases requires proteolytic processing at conserved internal aspartic residues to generate a heterodimeric enzyme consisting of the large and small subunits. This caspase is able to cleave and activate its own precursor protein, as well as caspase 1 precursor. When overexpressed, this gene induces cell apoptosis. Alternative splicing results in transcript variants encoding distinct isoforms. [provided by RefSeq, Jul 2008] (NCBI Entrez Gene Database, 837)

Set type: biological term
Association: gene-biological term associations from literature-supported statements describing functions of genes
Measurement: association by literature curation

Genes (7):
- CASP4 (caspase 4)
- CASP6 (caspase 6)
- CTNNB1 (catenin beta 1)
- PDCD4 (programmed cell death 4)
- PRM1 (protamine 1)
- PRM2 (protamine 2)
- TNFSF10 (TNF superfamily member 10)
